GO term: negative regulation of myeloid cell apoptotic process
Species: Homo sapiens
Database: Gene Ontology annotations
Description: Any process that stops, prevents, or reduces the frequency, rate, or extent of a myeloid cell apoptotic process.
Identifier: GO:0033033
Synonyms: down regulation of myeloid cell apoptosis; down-regulation of myeloid cell apoptosis; downregulation of myeloid cell apoptosis
Parent terms: is a regulation of myeloid cell apoptotic process; is a negative regulation of apoptotic process
Regulates: negatively regulates myeloid cell apoptotic process
Child terms with annotated genes: negative regulation of erythrocyte apoptotic process (1); negative regulation of macrophage apoptotic process (7)
Aspect: biological process
Evidence codes: IDA direct assay; IEA electronic annotation

Genes annotated directly (3):
- APOH (apolipoprotein H): involved in, IDA PMID:15534879
- MAEA (macrophage erythroblast attacher, E3 ubiquitin ligase): involved in, IDA PMID:9763581
- MIF (macrophage migration inhibitory factor): involved in, IEA

Further genes annotated to more specific terms (8):
- CCL5 (C-C motif chemokine ligand 5)
- NOD2 (nucleotide binding oligomerization domain containing 2)
- CCR5 (C-C motif chemokine receptor 5)
- IRF7 (interferon regulatory factor 7)
- SELENOS (selenoprotein S)
- MIRLET7B (microRNA let-7b)
- EPO (erythropoietin)
- GHSR (growth hormone secretagogue receptor)
